InterPro Predicted Protein Domain Annotations
Organism: Homo sapiens
Source: Harmonizome
Protein domains predicted for gene products based on sequence similarity to known domain signatures

PGM1, PGM2, PGM2L1, PGM3, PGM5 (Alpha-D-phosphohexomutase, alpha/beta/alpha I/II/III)
LOC102724159, WDR3, WDR43 (Small-subunit processome, Utp12)
POLR2E (Archaeal RpoH /eukaryotic RPB5 RNA polymerase subunit)
DAG1, SGCA, SGCE (Dystroglycan-type cadherin-like)
TMEM95 (TMEM95 family)
SEPSECS (Peroxidases heam-ligand binding site)
AHCTF1 (ELYS-like domain)
EIF5B, MTIF2 (Translation initiation factor IF- 2, domain 3)
TMEM267 (Transmembrane protein C5orf28-like)
GPR12, GPR3, GPR6 (G protein-coupled receptor 3/6/12 orphan)
VPS26C, VPS26A, VPS26B (Vacuolar protein sorting protein 26 related)
RAET1E (NKG2D ligand, RAE-1)
CCT8 (T-complex protein 1, theta subunit)
OTOG (Alpha-L-arabinofuranosidase B, arabinose-binding domain)
THNSL2 (Threonine synthase-like 2)
SEC23A, SEC23B, SEC24A, SEC24B, SEC24C, SEC24D (Zinc finger, Sec23/Sec24-type)
CATSPERB (Cation channel sperm-associated protein subunit beta)
SIGMAR1 (ERG2/sigma1 receptor-like)
A4GALT, A4GNT (Alpha 1,4-glycosyltransferase domain)
SLC27A5 (Fatty acid transport protein 5)
DLG1, DLG2, DLG3, DLG4 (PDZ-associated domain of NMDA receptors)
MRPS16 (Ribosomal protein S16 domain)
TYW1, TYW1B (tRNA wybutosine-synthesis)
HMBS (Porphobilinogen deaminase, C-terminal)
VPS11 (Vacuolar protein sorting protein 11, C-terminal)
KASH5 (KASH5-like coiled-coil region)
TTN (PPAK motif)
SERP1, SERP2 (Stress-associated endoplasmic reticulum protein)
OSGIN1, OSGIN2 (OKL38 family)
PGM1, PGM2, PGM2L1, PGM3, PGM5 (Alpha-D-phosphohexomutase, alpha/beta/alpha domain I)
